KLF16 (KLF transcription factor 16)
Homo sapiens, ChEA3 tissue library, other lower GI

Content: genes co-expressed with the factor in samples of this tissue

Co-expressed genes (300):
SGTA, GTPBP6, RBM42, MAP2K7, OAZ1, PTPA, MAF1, ARF5, SLC2A4RG, ARHGAP1, FKBP8, UBXN6, GPS1, PKN1, SLC25A11, KDELR1, MED16, SLC25A6, SHARPIN, SCAF1, PRKCSH, GNB2, PUF60, SCYL1, POLR2E,
CDC37, RANBP3, RNF167, HMG20B, LMF2, NR1H2, AKT1S1, RAB11B, CENPB, UBE2M, GUK1, KEAP1, PLOD3, GAS2L1, CFL1, STX5, TMEM129, RBCK1, ARHGDIA, BANF1, PRDX2, UBE2J2, CD99, CAPZB, SNX17,
BCKDK, CST3, SNRPB, TMEM219, BTBD2, MAP1S, FAM234A, CLTA, GIT1, IPO13, SELENOW, CSK, SF3B4, PRCC, COX8A, MBD3, MOB2, RAD23A, RFNG, SSBP4, IRF2BP1, TAB1, NCAPH2, EEF1D, RELA,
TUFM, TMED9, IDH3G, PPP1CA, PSMA7, XRCC1, EIF3G, MDH2, SDR39U1, SART1, TBL3, BRAT1, RPS28, SF3A2, RPS15, TRIP6, PPDPF, COX4I1, CUTA, NELFB, TECR, PLD3, HSF1, UBXN1, PHPT1,
COX6A1, DGCR6L, CDK16, SLC52A2, MAN1B1, SLC66A2, SH3GL1, VEGFB, USF2, SIGMAR1, RHOC, HGH1, RPL18A, ATP5MC2, RAB5C, ISOC2, DDX54, NKIRAS2, RPL18, FASTK, GPAA1, EIF1, SCAND1, SNRPA, CD63,
MCRS1, GFUS, CCS, SSR4, DRAP1, AURKAIP1, PPP2R1A, HSPB1, THAP7, PIAS4, PSMC5, FARSA, KXD1, CHID1, RNASEK, NMRAL1, RNH1, FIS1, PTMS, COPE, ZNF358, YIPF3, SELENOH, PRKRIP1, YIF1A,
ERGIC3, GET3, DDA1, BAD, LMAN2, MTG1, PYCR1, GSDMD, VKORC1, ADRM1, BAG6, MRPL23, PMF1, PTOV1, SF3B2, MLF2, GSTP1, ARL2, LAMTOR1, RNPS1, MXD4, MRPL28, RFXANK, FLOT1, VPS28,
EDF1, RFX1, SSU72, PRDX5, NDUFB7, NDUFB8, NDUFA11, PSMC3, DHX30, PSME1, NDUFA13, TMEM9, DDX41, ERP29, FAAP20, EMD, APRT, RHOG, CTC-260F20.3, TRMT2A, RPL36, RNASEH2C, AIP, PSMD13, PDRG1,
AKR7A2, NDUFS6, TSSC4, WBP2, SLC35A4, KRI1, NME3, BOK, BSG, PQBP1, MRPS34, ERF, B4GALT2, CORO1B, HIGD2A, TIMM8B, TIMM17B, TXN2, CCDC124, CISD3, ATRAID, ATP5PO, SOX12, NDUFB11, HSD17B10,
NDUFB9, ATP6V0C, LAMTOR4, RNF40, DNAJC4, SSBP3, NAPA, NEDD8, ATP5MF, MZT2B, NAGLU, TRIR, NME2, GHDC, MEA1, YIPF2, RPL19, DPP7, HIRIP3, DDAH2, RPS9, MAP2K2, FAU, CTDNEP1, PGAP3,
PSMB2, NDUFAF3, PIN1, USP11, MRPL55, PDAP1, TOMM7, ALG3, IKBKG, WDR18, NPC2, PARK7, TLE5, TIMM13, FAM89B, NDUFS8, GABARAP, NDUFS7, RABGGTA, TRAPPC1, CSNK2B, NDUFB10, BCKDHA, AP2S1, GNG5,
BTF3, ANAPC11, PRKD2, CTDSP1, NDUFS5, CD2BP2, WBP1, LRP3, PSMD4, MED29, CIAO2B, PNKD, NELFE, SLC35H1, WDR83OS, ZNF428, UQCRC1, LSM7, BLVRB, SSNA1, MLST8, ATP13A1, PSMB5, RBM10, POLR2J
